LINC01565 (Homo sapiens): relations recorded in curated interaction databases

LINC01565 interacts with ABHD17B (BioGRID) [PMID 33961781]; NDUFS6 (BioGRID) [PMID 33961781]; OXNAD1 (BioGRID) [PMID 33961781]; RNF123 (BioGRID) [PMID 33961781]; TAFAZZIN (BioGRID) [PMID 33961781]; TOP3A (BioGRID) [PMID 33961781]; UBAC1 (BioGRID) [PMID 33961781]; VPS18 (BioGRID) [PMID 33961781]; ZC3HAV1L (BioGRID) [PMID 33961781].